# Paget disease of bone 2

Organism: Homo sapiens
Source: Alliance of Genome Resources disease annotations
Evidence codes: IAGP association of genotype and phenotype

A Paget's disease of bone that has material basis in heterozygous mutation in the TNFRSF11A gene, which encodes RANK, on chromosome 18q21.

Associated genes (1):
- TNFRSF11A (TNF receptor superfamily member 11a): implicated, IAGP

Identifier: DOID:0081365
Synonyms: Paget's disease of bone 2; PDB2
Parent terms: is a autosomal dominant disease; is a Paget disease of bone
